Organism: Homo sapiens
Source: Harmonizome dataset TISSUES Text-mining Tissue Protein Expression Evidence Scores
Set type: tissue
Association: protein-tissue associations from automated text-mining of biomedical literature
Measurement: association by text-mining

Genes (189):
ADPGK, TP53, CASP3, BAX, CASP9, XIAP, CASP8, PARP1, RNF111, TNFRSF10B, BIRC5, TNFSF10, AKT1, FAM133A, BCL2L1, ATP2C1, CCPG1, CDKN1A, CDCA7L, ANXA5, TOP1, BCL2, BUD23, SESN2, CAV1,
TSPYL5, ITIH3, TP53I3, DDIT3, EGFR, ILKAP, AIMP2, TSPYL4, CIP2A, MTOR, CCNB1, MDM4, HERPUD1, PIK3CA, FADD, NFATC2IP, PRKAA2, ROMO1, ATG5, EML4, CEBPG, H2AX, CCAR1, CDK1, RPS6KB1,
RARG, SKIL, PDIA4, HDAC4, MDC1, BECN1, CDK4, TUBA1B, MIR98, DDIT4, ZNF148, PLK2, RECK, PRKDC, CASP4, PLP2, SARS1, FHIT, DUSP1, FBXO17, CLSPN, AMBP, NRAS, DCK, TNFRSF10D,
RUNX3, CASP7, RASSF5, CDC25B, PTGS2, PTEN, MDM2, CDC25C, GADD45A, ABCG2, TOPBP1, FAF1, CCND1, ATM, KRAS, STAT3, DIABLO, SERPINB5, IL17RA, MAPRE1, DRD5, DKK4, CA4, HRAS, XBP1,
EIF2AK3, IGFBP3, TRAF4, SEMA3B, RARB, CDK2, AXIN1, NQO1, CTNND1, MVD, OCA2, THAP1, FASLG, ESPL1, DDB2, BACE2, SFRP1, HK2, VDAC2, HDAC3, GDF15, RRM2B, PHLDA1, NFKBIA, CDH1,
AKAP12, MGMT, COL18A1, TGFBR3, FDXR, INHBA, PTK6, MGAT3, EFEMP1, GSK3A, RXRA, STK38, MELTF, DKK2, NOX5, BIRC2, ADAM8, HDAC9, HDAC8, AKR1B10, IL24, MYH2, YY1, PLK1, BMPR1B,
PPM1D, RASSF1, EIF4B, CRYZ, TNFRSF10A, MMP7, CCNE2, HIF1A, BUB1, HYOU1, PNMA1, TNFRSF6B, DNTT, ACTC1, CCND3, TOP2B, EGR1, ADM2, TIMELESS, ERCC4, TXNL1, ABCB6, DKK1, CAT, CHEK1,
SIL1, CDKN2A, TUBB4B, ERCC5, CXCL3, IGF1R, TNFRSF21, CDK6, CASP10, SEMA3F, TYRO3, WWOX, WIF1, BAD

Set: nci-h460 cell
